Organism: Danio rerio
Source: Gene Ontology annotations
Aspect: biological process
Evidence codes: IBA biological aspect of ancestor

Genes annotated directly (2):
- sesn3 (sestrin 3): involved in, IBA
- sesn4 (sestrin 4): involved in, IBA

GO term: cellular response to leucine starvation
Any process that results in a change in state or activity of a cell (in terms of movement, secretion, enzyme production, gene expression, etc.) as a result of deprivation of leucine.
Identifier: GO:1990253
Parent terms: is a cellular response to amino acid starvation
